Phenotype: pericarditis
Species: Mus musculus
Database: Mouse Genome Informatics, Mammalian Phenotype annotations of single-gene genotypes
Description: inflammation of the pericardium, the fibroserous sac surrounding the heart and the roots of the great vessels
Identifier: MP:0001857
Parent terms: is a heart inflammation

Genes whose perturbation gives this phenotype (2):
- Apex1 (apurinic/apyrimidinic endonuclease 1): Apex1<tm1Ecf>/Apex1<+> PMID:11454706
- Tgfb1 (transforming growth factor, beta 1): Tgfb1<tm1N>/Tgfb1<tm1N> PMID:8421714
